# volume-sensitive chloride channel activity

Organism: Caenorhabditis elegans
Source: Gene Ontology annotations
Aspect: molecular function
Evidence codes: IBA biological aspect of ancestor

Enables the transmembrane transfer of a chloride ion by a volume-sensitive channel. A volume-sensitive channel is a channel that responds to changes in the volume of a cell.

Genes annotated directly (1):
- ttyh-1 (Protein tweety homolog 1): enables, IBA

Identifier: GO:0072320
Parent terms: is a volume-sensitive anion channel activity; is a chloride channel activity
